monoatomic ion channel complex
Homo sapiens, Harmonizome dataset GO Cellular Component Annotations 2025

Link: http://amigo.geneontology.org/amigo/term/GO:0034702
Set type: cellular component
Association: gene-cellular component associations from curated gene annotations
Measurement: association by literature curation

Genes (42):
- GRIN3B (glutamate ionotropic receptor NMDA type subunit 3B)
- TRPC3 (transient receptor potential cation channel subfamily C member 3)
- TRPC1 (transient receptor potential cation channel subfamily C member 1)
- CHRNA2 (cholinergic receptor nicotinic alpha 2 subunit)
- CHRNE (cholinergic receptor nicotinic epsilon subunit)
- GPRIN1 (G protein regulated inducer of neurite outgrowth 1)
- GRID2 (glutamate ionotropic receptor delta type subunit 2)
- CHRNB4 (cholinergic receptor nicotinic beta 4 subunit)
- BEST2 (bestrophin 2)
- PKD1 (polycystin 1, transient receptor potential channel interacting)
- CHRFAM7A (CHRNA7 (exons 5-10) and FAM7A (exons A-E) fusion)
- CHRNA9 (cholinergic receptor nicotinic alpha 9 subunit)
- LRRC8B (leucine rich repeat containing 8 VRAC subunit B)
- UNC80 (unc-80 subunit of NALCN channel complex)
- BEST1 (bestrophin 1)
- OSTM1 (osteoclastogenesis associated transmembrane protein 1)
- CHRNA6 (cholinergic receptor nicotinic alpha 6 subunit)
- PKD1L3 (polycystin 1 like 3, transient receptor potential channel interacting)
- CHRNA5 (cholinergic receptor nicotinic alpha 5 subunit)
- PRKD2 (protein kinase D2)
- LRRC8C (leucine rich repeat containing 8 VRAC subunit C)
- CHRNA3 (cholinergic receptor nicotinic alpha 3 subunit)
- CHRNB2 (cholinergic receptor nicotinic beta 2 subunit)
- STXBP5 (syntaxin binding protein 5)
- LRRC8A (leucine rich repeat containing 8 VRAC subunit A)
- CHRNG (cholinergic receptor nicotinic gamma subunit)
- CHRNA1 (cholinergic receptor nicotinic alpha 1 subunit)
- CLCN7 (Cl-/H+ antiporter 7)
- GRIN3A (glutamate ionotropic receptor NMDA type subunit 3A)
- SHISA9 (shisa family member 9)
- TRPC6 (transient receptor potential cation channel subfamily C member 6)
- TRPC7 (transient receptor potential cation channel subfamily C member 7)
- LRRC8D (leucine rich repeat containing 8 VRAC subunit D)
- CHRND (cholinergic receptor nicotinic delta subunit)
- LRRC8E (leucine rich repeat containing 8 VRAC subunit E)
- ANO6 (anoctamin 6)
- KCNQ1 (potassium voltage-gated channel subfamily Q member 1)
- TRPC4 (transient receptor potential cation channel subfamily C member 4)
- CHRNB1 (cholinergic receptor nicotinic beta 1 subunit)
- CHRNA4 (cholinergic receptor nicotinic alpha 4 subunit)
- TRPC5 (transient receptor potential cation channel subfamily C member 5)
- CHRNB3 (cholinergic receptor nicotinic beta 3 subunit)
